# Jervell Lange-Nielsen syndrome

Organism: Homo sapiens
Source: Enrichr library Rare Diseases GeneRIF ARCHS4 Predictions
Set type: genes associated with a disease
Resource: https://www.ncbi.nlm.nih.gov/gene/about-generif

Genes (200):
A2ML1, ABCA12, ABLIM1, ABR, ACAP3, ADCY5, AGAP3, ALOX12B, ALOXE3, ALS2CL, AQP3, ARHGEF4, ASPRV1, ATN1, ATP2A2, B4GALNT3, BAG6, C2CD2L, CALML5, CAMTA2, CASP14, CASQ2, CASZ1, CDC42BPG, CDK18,
CDSN, CEP170B, CERS3, CIC, CLCA2, CLTB, CNFN, COL9A3, CTC-518B2.8, CTD-2182N23.1, CWH43, DAB2IP, DEFB4A, DEFB4B, DMKN, DNAJB2, DNM2, DSC1, DSC2, DSC3, DSG1, DSG3, DSP, DUOX1, DUOXA1,
EPN1, FAT2, FBRS, FOXE1, FOXN1, GAK, GJB2, GJB5, GJB6, GRHL3, HHATL, HR, IFFO2, IL36G, IL36RN, INPP5J, IRF6, IVL, JAG2, JMJD7-PLA2G4B, JUP, KCNC3, KIF1C, KLK10, KLK13,
KLK7, KMT2B, KPLCE, KPRP, KRT1, KRT10, KRT14, KRT16, KRT6A, KRT6B, KRT6C, KRTDAP, LAD1, LCE1F, LCE2A, LCE2B, LCE2C, LCE2D, LCE3D, LCE6A, LENG8, LGALS7, LGALS7B, LORICRIN, LY6D,
LY6G6C, LYNX1, LYPD3, MAP3K6, MAP7D1, MAPK8IP3, MAPKBP1, MED25, MFN2, MLLT6, MLXIP, MROH1, MYBPC3, MYO18A, MYZAP, NCCRP1, NCOR2, NDRG1, NECTIN1, NEURL1B, NPIPA1, NPY6RP, OGDH, PERP, PGLYRP3,
PGLYRP4, PI3, PI4KA, PKD1, PKD1P1, PKP1, PKP3, PLA2G2F, PLA2G4E, PLA2G4F, PLCH2, PLEKHG5, PLEKHM2, POPDC2, PPARD, PPL, PPP1R12B, PPP1R12C, PPP1R13L, PRKACA, PRR12, PTPN23, RAB5B, RALGDS, RAP1GAP,
RHCG, RP1-20N18.10, RYR2, S100A7, S100A7A, SBF1, SBSN, SERPINB12, SERPINB13, SERPINB4, SFN, SH3GLB2, SH3RF2, SIN3B, SLC41A1, SLC4A3, SPINK5, SPRR1A, SPRR1B, SPRR2A, SPRR2B, SPRR2D, SPRR2E, SPRR2F, SPRR2G,
SRRM2, SULT2B1, TG, TGM1, TGM3, TLE5, TMEM259, TMEM63B, TMPRSS11D, TNK2, TOM1L2, TP63, TPCN1, TPO, TRIM29, TSHR, ULK1, WBP2, WDTC1, WFDC12, WFDC5, WNK2, ZMIZ2, ZNF750, ZSWIM8
